# distal medullary amacrine neuron Dm15

Organism: Drosophila melanogaster
Source: Alliance of Genome Resources curated wild-type expression

Distal medullary wide-field amacrine neuron whose cell body is located in the cell body rind of the medulla. Its primary neurite branches in the M2 layer, in the same sublayer as Dm14, Dm17 and Dm19 though its branches extend slightly deeper. The arbor resembles an ellipse, overlapping with that of other cells, and with the longer axis oriented at a slight angle to the anterior-posterior axis. It covers less than 10 columns. The arbor is located in a peripheral intracolumnar position. There are around 250 Dm15 neurons per hemisphere.

Genes expressed here (2):
- DIP-delta (Dpr-interacting protein delta): (adult stage, in situ reporter) PMID:30467080
- DIP-theta (Dpr-interacting protein theta): (adult stage, in situ reporter) PMID:30467080

Identifier: FBbt:00111276
Synonyms: Dm15
Parent terms: is a distal medullary amacrine neuron; is a optic lobe wide-field columnar neuron
